Organism: Dictyostelium discoideum
Source: Gene Ontology annotations
Aspect: biological process
Evidence codes: IBA biological aspect of ancestor; IEA electronic annotation; ISS sequence or structural similarity

Genes annotated directly (2):
- metS (methionine-tRNA ligase): acts upstream of or within, ISS | involved in, IEA; IBA
- mmetS (methionine-tRNA ligase): acts upstream of or within, ISS | involved in, IEA; IBA

GO term: methionyl-tRNA aminoacylation
The process of coupling methionine to methionyl-tRNA, catalyzed by methionyl-tRNA synthetase. The methionyl-tRNA synthetase is a class-I synthetase. The activated amino acid is transferred to the 2'-OH group of a methionine-accetping tRNA. The 2'-O-aminoacyl-tRNA will ultimately migrate to the 3' position via transesterification.
Identifier: GO:0006431
Parent terms: is a tRNA aminoacylation for protein translation
